microRNA set: GO0030544 hsp70 protein binding
Species: Mus musculus
Database: miEAA, miRWalk GO mature

microRNAs (15):
- mmu-miR-30e-5p
- mmu-miR-181a-5p
- mmu-miR-503-5p
- mmu-miR-101a-3p
- mmu-miR-7b-5p
- mmu-miR-26a-5p
- mmu-miR-223-3p
- mmu-miR-96-5p
- mmu-miR-142a-3p
- mmu-miR-24-3p
- mmu-miR-124-3p
- mmu-miR-362-5p
- mmu-miR-433-3p
- mmu-miR-122-5p
- mmu-miR-425-5p
